Set: G72797UR
Species: Homo sapiens
Database: Enrichr library GlyGen Glycosylated Proteins 2022
Set type: proteins carrying a glycan
Resource: https://www.glygen.org/

Genes (87):
LAMP2, SPARC, ITGA5, CLU, HP, SERPINA3, LRG1, HPX, EGFR, SIGLEC5, TF, AZGP1, LUM, LAMB1, P3H1, ORM1, CD2, CGB3, AFP, PSAP, APOH, SIGLEC8, PTGDS, UMOD, APOD,
LAMP1, EPO, THSD4, CD68, F8, ICAM3, SELL, DCN, TFRC, CTSC, ITGA6, TNC, LRP1, CGA, ASPN, SIGLEC7, M6PR, FBN1, FMOD, SERPINA1, LGALS3BP, PIGR, CRLF1, ORM2, PTPRC,
PPT1, REN, LTA, NAGA, TFPI, CELSR1, LPL, LTF, ALPI, PIP, BGN, CD59, BACE1, ALCAM, KNG1, THBS1, ITIH4, CFH, CD4, JCHAIN, F10, VWF, COL6A3, CSN1S1, CD5,
IFNG, ITGB1, LAMA5, TIMP1, POSTN, FN1, LCAT, LAMC1, GOLM1, FBLN1, OLFML3, BTN1A1
